# MAP2K6 (mitogen-activated protein kinase kinase 6)

Organism: Homo sapiens
Source: KEA3, HIPPIE library
Content: binding partners from HIPPIE

Interacting proteins (58):
AKT1, ATF2, BECN1, BRAF, CAMK2B, CCND2, CDC42, CDKN2B, CST1, CTNNA1, CTNNB1, DCTN1, DUS4L, EPHA2, FBXO31, FBXO7, FGFR4, GADD45A, GADD45B, GADD45G, GLIS2, GNGT1, HGF, IL6ST, LRRK2,
MAP2K3, MAP2K4, MAP2K5, MAP2K6, MAP3K1, MAP3K2, MAP3K20, MAP3K4, MAP3K5, MAP3K6, MAP3K7, MAPK1, MAPK12, MAPK13, MAPK14, MLH1, PKN1, PLCB2, PPM1A, PTEN, RAF1, RASSF1, RELA, SMAD7, STAT4,
STK11, TAOK1, TAOK2, TAOK3, TLR3, TRAF2, TRAF6, ZG16B
